Organism: Homo sapiens
Source: Harmonizome dataset HMDB Metabolites of Enzymes
Set type: metabolite
Association: protein-metabolite associations by manual literature curation
Measurement: association by literature curation

Genes (34):
- APOA1 (apolipoprotein A1)
- APOA4 (apolipoprotein A4)
- APOA5 (apolipoprotein A5)
- APOB (apolipoprotein B)
- APOC3 (apolipoprotein C3)
- APOE (apolipoprotein E)
- CD36 (CD36 molecule (CD36 blood group))
- CEL (carboxyl ester lipase)
- CES1 (carboxylesterase 1)
- CETP (cholesteryl ester transfer protein)
- CPT1A (carnitine palmitoyltransferase 1A)
- CPT1B (carnitine palmitoyltransferase 1B)
- CPT2 (carnitine palmitoyltransferase 2)
- DGAT1 (diacylglycerol O-acyltransferase 1)
- DGAT2 (diacylglycerol O-acyltransferase 2)
- LIPA (lipase A, lysosomal acid type)
- LIPC (lipase C, hepatic type)
- LIPE (lipase E, hormone sensitive type)
- LIPF (lipase F, gastric type)
- LIPG (lipase G, endothelial type)
- LPL (lipoprotein lipase)
- MGLL (monoglyceride lipase)
- MOGAT1 (monoacylglycerol O-acyltransferase 1)
- MOGAT2 (monoacylglycerol O-acyltransferase 2)
- MOGAT3 (monoacylglycerol O-acyltransferase 3)
- MTTP (microsomal triglyceride transfer protein)
- P4HB (prolyl 4-hydroxylase subunit beta)
- PLB1 (phospholipase B1)
- PNLIP (pancreatic lipase)
- PNLIPRP1 (pancreatic lipase related protein 1)
- PNLIPRP2 (pancreatic lipase related protein 2 (gene/pseudogene))
- PNPLA3 (patatin like domain 3, 1-acylglycerol-3-phosphate O-acyltransferase)
- PNPLA4 (patatin like domain 4, phospholipase and triacylglycerol lipase)
- SLC27A1 (solute carrier family 27 member 1)

Set: TG(22:2(13Z,16Z)/22:6(4Z,7Z,10Z,13Z,16Z,19Z)/20:4(8Z,11Z,14Z,17Z))
Link: http://www.hmdb.ca/metabolites/HMDB54626
